arthritis
Mus musculus, Alliance of Genome Resources disease annotations

A bone inflammation disease that involves a response to irritation or injury, characterized by joint pain, swelling, stiffness located in joint.

Identifier: DOID:848
Synonyms: arthritides; inflammatory disorder of joint; polyarthritis
Parent terms: is a bone inflammation disease; is a arthropathy
Child terms with annotated genes: Blau syndrome (1); autoimmune interstitial lung, joint, and kidney disease (2); chondrocalcinosis (1); gout (16); rheumatic fever (32); ankylosing spondylitis (46); rheumatoid arthritis (202); septic arthritis (23); osteoarthritis (155); psoriatic arthritis (15)
Evidence codes: IEA electronic annotation

Associated genes (199):
- A2m: marker via orthology, IEA based on A2m (Rno)
- Abcc6: marker via orthology, IEA based on Abcc6 (Rno)
- Abcg2: marker via orthology, IEA based on Abcg2 (Rno)
- Acan: marker via orthology, IEA based on Acan (Rno)
- Ace: marker via orthology, IEA based on Ace (Rno)
- Adam10: marker via orthology, IEA based on Adam10 (Rno)
- Adam17: marker via orthology, IEA based on Adam17 (Rno)
- Adipoq: marker via orthology, IEA based on Adipoq (Rno) | implicated via orthology, IEA based on ADIPOQ (Hsa)
- Adk: implicated via orthology, IEA based on Adk (Rno)
- Ahcy: implicated via orthology, IEA based on Ahcy (Rno)
- Ahcyl: implicated via orthology, IEA based on Ahcy (Rno)
- Ahr: implicated via orthology, IEA based on Ahr (Rno)
- Akt1: implicated via orthology, IEA based on Akt1 (Rno)
- Anxa1: implicated via orthology, IEA based on Anxa1 (Rno)
- Anxa2: implicated via orthology, IEA based on Anxa2 (Rno)
- Aoc3: implicated via orthology, IEA based on Aoc3 (Rno)
- Apoa4: marker via orthology, IEA based on Apoa4 (Rno)
- Arrb1: marker via orthology, IEA based on Arrb1 (Rno)
- Arrb2: marker via orthology, IEA based on Arrb2 (Rno)
- Atic: implicated via orthology, IEA based on Atic (Rno)
- B2m: implicated via orthology, IEA based on B2M (Hsa)
- Bax: marker via orthology, IEA based on Bax (Rno)
- Bcl2 (B cell leukemia/lymphoma 2): marker via orthology, IEA based on Bcl2 (Rno)
- Bdkrb1: implicated via orthology, IEA based on Bdkrb1 (Rno)
- Btk: implicated via orthology, IEA based on Btk (Rno)
- C3: implicated via orthology, IEA based on C3 (Rno)
- Cabin1: implicated via orthology, IEA based on CABIN1 (Hsa)
- Cbl: implicated via orthology, IEA based on Cbl (Rno)
- Cblb: implicated via orthology, IEA based on Cblb (Rno)
- Ccl2: marker via orthology, IEA based on Ccl2 (Rno)
- Ccl3 (C-C motif chemokine ligand 3): marker via orthology, IEA based on Ccl3 (Rno)
- Ccl5: marker via orthology, IEA based on Ccl5 (Rno)
- Ccn1: implicated via orthology, IEA based on Ccn1 (Rno)
- Ccr2: marker via orthology, IEA based on Ccr2 (Rno)
- Ccr5: marker via orthology, IEA based on Ccr5 (Rno)
- Cd28 (CD28 antigen): marker via orthology, IEA based on Cd28 (Rno)
- Cd4: implicated via orthology, IEA based on Cd4 (Rno)
- Cd40 (CD40 antigen): implicated via orthology, IEA based on CD40 (Hsa)
- Cd40lg: marker via orthology, IEA based on Cd40lg (Rno)
- Cd44: marker via orthology, IEA based on Cd44 (Rno)
- Cd46: implicated via orthology, IEA based on CD46 (Hsa)
- Cd59a: implicated via orthology, IEA based on Cd59b (Rno)
- Cd59b: implicated via orthology, IEA based on Cd59b (Rno)
- Cdkn2a (cyclin dependent kinase inhibitor 2A): implicated via orthology, IEA based on CDKN2A (Hsa)
- Cdkn2b: implicated via orthology, IEA based on CDKN2A (Hsa)
- Chit1: marker via orthology, IEA based on Chit1 (Rno)
- Cnr2 (cannabinoid receptor 2): implicated via orthology, IEA based on Cnr2 (Rno)
- Cp: marker via orthology, IEA based on Cp (Rno)
- Cpox: marker via orthology, IEA based on Cpox (Rno)
- Crhr1: implicated via orthology, IEA based on Crhr1 (Rno)
- Crp: implicated via orthology, IEA based on CRP (Hsa)
- Csf1: marker via orthology, IEA based on Csf1 (Rno)
- Csf1r: implicated via orthology, IEA based on Csf1r (Rno)
- Csf3: implicated via orthology, IEA based on CSF3 (Hsa)
- Csk: implicated via orthology, IEA based on Csk (Rno)
- Ctla4: implicated via orthology, IEA based on CTLA4 (Hsa), Ctla4 (Rno)
- Ctsb: marker via orthology, IEA based on Ctsb (Rno)
- Ctsk: marker via orthology, IEA based on Ctsk (Rno)
- Cx3cl1: marker via orthology, IEA based on Cx3cl1 (Rno)
- Cx3cr1: marker via orthology, IEA based on Cx3cr1 (Rno)
- Cxcl1: marker via orthology, IEA based on Cxcl1 (Rno)
- Cxcl5: implicated via orthology, IEA based on Cxcl6 (Rno)
- Dhodh: implicated via orthology, IEA based on Dhodh (Rno)
- Drd1: implicated via orthology, IEA based on Drd1 (Rno)
- Drd2: implicated via orthology, IEA based on Drd2 (Rno)
- Esr2: implicated via orthology, IEA based on Esr2 (Rno)
- Fasl: implicated via orthology, IEA based on Faslg (Rno)
- Fcgr1: marker via orthology, IEA based on Fcgr1a (Rno) | implicated via orthology, IEA based on FCGR1A (Hsa)
- Fcgr4: implicated via orthology, IEA based on FCGR3A (Hsa)
- Fgf8: implicated via orthology, IEA based on Fgf8 (Rno)
- Flt3: implicated via orthology, IEA based on Flt3 (Rno)
- Fos: marker via orthology, IEA based on Fos (Rno)
- Foxp3 (forkhead box P3): marker via orthology, IEA based on Foxp3 (Rno)
- Gc (vitamin D binding protein): implicated via orthology, IEA based on GC (Hsa)
- Gja1: implicated via orthology, IEA based on Gja1 (Rno)
- Gli1: marker via orthology, IEA based on Gli1 (Rno)
- Gm5849: marker via orthology, IEA based on S100a9 (Rno)
- Gpi1: implicated via orthology, IEA based on GPI (Hsa)
- Grin1: marker via orthology, IEA based on Grin1 (Rno)
- Grin3a (glutamate receptor ionotropic, NMDA3A): marker via orthology, IEA based on Grin3a (Rno)
- Grk2: marker via orthology, IEA based on Grk2 (Rno)
- Gusb: marker via orthology, IEA based on Gusb (Rno)
- H2-Aa: implicated via orthology, IEA based on HLA-DQA1 (Hsa)
- H2-Ab1: implicated via orthology, IEA based on HLA-DQB1 (Hsa)
- H2-D1: implicated via orthology, IEA based on HLA-B (Hsa)
- H2-Eb1: implicated via orthology, IEA based on HLA-DRB1 (Hsa)
- H2-Eb2: implicated via orthology, IEA based on HLA-DRB1 (Hsa)
- H2-K1: implicated via orthology, IEA based on HLA-B (Hsa)
- H2-L: implicated via orthology, IEA based on HLA-B (Hsa)
- H2-M10.1: implicated via orthology, IEA based on HLA-B (Hsa)
- H2-M10.2: implicated via orthology, IEA based on HLA-B (Hsa)
- H2-M10.4: implicated via orthology, IEA based on HLA-B (Hsa)
- H2-M2: implicated via orthology, IEA based on HLA-B (Hsa)
- H2-M3: implicated via orthology, IEA based on HLA-B (Hsa)
- H2-Q1: implicated via orthology, IEA based on HLA-B (Hsa)
- H2-Q10 (histocompatibility 2, Q region locus 10): implicated via orthology, IEA based on HLA-B (Hsa)
- H2-Q2: implicated via orthology, IEA based on HLA-B (Hsa)
- H2-Q4: implicated via orthology, IEA based on HLA-B (Hsa)
- H2-Q6: implicated via orthology, IEA based on HLA-B (Hsa)
- H2-Q7: implicated via orthology, IEA based on HLA-B (Hsa)
- H2-Q8 (histocompatibility 2, Q region locus 8): implicated via orthology, IEA based on HLA-B (Hsa)
- H2-T23: implicated via orthology, IEA based on HLA-B (Hsa)
- Havcr2: marker via orthology, IEA based on Havcr2 (Rno)
- Hc: implicated via orthology, IEA based on C5 (Rno)
- Hif1a: implicated via orthology, IEA based on Hif1a (Rno)
- Hmgb1: marker via orthology, IEA based on Hmgb1 (Rno)
- Hp: marker via orthology, IEA based on Hp (Rno)
- Hspd1: implicated via orthology, IEA based on Hspd1 (Rno)
- Ifng: implicated via orthology, IEA based on Ifng (Rno)
- Igf1: marker via orthology, IEA based on Igf1 (Rno)
- Igfbp3: marker via orthology, IEA based on Igfbp3 (Rno)
- Ikbkb: implicated via orthology, IEA based on Ikbkb (Rno)
- Ikbkg: implicated via orthology, IEA based on Ikbkg (Rno)
- Il10: implicated via orthology, IEA based on IL10 (Hsa), Il10 (Rno) | marker via orthology, IEA based on Il10 (Rno)
- Il13: implicated via orthology, IEA based on IL13 (Hsa), Il13 (Rno)
- Il15: implicated via orthology, IEA based on IL15 (Hsa)
- Il17a: implicated via orthology, IEA based on Il17a (Rno)
- Il17f: marker via orthology, IEA based on Il17f (Rno)
- Il18: implicated via orthology, IEA based on Il18 (Rno) | marker via orthology, IEA based on Il18 (Rno)
- Il1a: marker via orthology, IEA based on Il1a (Rno)
- Il1b: implicated via orthology, IEA based on Il1b (Rno)
- Il1rn: implicated via orthology, IEA based on IL1RN (Hsa) | marker via orthology, IEA based on Il1rn (Rno)
- Il2: marker via orthology, IEA based on Il2 (Rno)
- Il20: implicated via orthology, IEA based on Il20 (Rno)
- Il23r: implicated via orthology, IEA based on IL23R (Hsa)
- Il2ra (interleukin 2 receptor, alpha chain): implicated via orthology, IEA based on Il2ra (Rno)
- Il4: implicated via orthology, IEA based on IL4 (Hsa), Il4 (Rno) | marker via orthology, IEA based on Il4 (Rno)
- Il6: implicated via orthology, IEA based on Il6 (Rno)
- Il6st: implicated via orthology, IEA based on IL6ST (Hsa)
- Itga4: implicated via orthology, IEA based on Itga4 (Rno)
- Itgb2 (integrin beta 2): implicated via orthology, IEA based on Itgb2 (Rno)
- Itgb3: implicated via orthology, IEA based on Itgb3 (Rno)
- Jak1 (Janus kinase 1): implicated via orthology, IEA based on Jak1 (Rno)
- Jak2 (Janus kinase 2): implicated via orthology, IEA based on Jak2 (Rno)
- Jak3: implicated via orthology, IEA based on Jak3 (Rno)
- Klkb1: implicated via orthology, IEA based on Klkb1 (Rno)
- Kyat1: implicated via orthology, IEA based on Kyat1 (Rno)
- Lgals3: marker via orthology, IEA based on Lgals3 (Rno)
- Map3k5: implicated via orthology, IEA based on MAP3K5 (Hsa)
- Mif: implicated via orthology, IEA based on Mif (Rno)
- Mmp13: implicated via orthology, IEA based on Mmp13 (Rno)
- Mmp1a: implicated via orthology, IEA based on Mmp1 (Rno)
- Mmp3: marker via orthology, IEA based on Mmp3 (Rno)
- Mmp9: marker via orthology, IEA based on Mmp9 (Rno)
- Mtor: marker via orthology, IEA based on Mtor (Rno)
- Myod1: marker via orthology, IEA based on Myod1 (Rno)
- Myog: implicated via orthology, IEA based on Myog (Rno)
- Ncf1: implicated via orthology, IEA based on Ncf1 (Rno)
- Nlrp1a: implicated via orthology, IEA based on NLRP1 (Hsa)
- Nlrp1b: implicated via orthology, IEA based on NLRP1 (Hsa)
- Nos2: implicated via orthology, IEA based on Nos2 (Rno)
- Nos3: marker via orthology, IEA based on Nos3 (Rno)
- Npsr1: implicated via orthology, IEA based on Npsr1 (Rno)
- Nr3c1: marker via orthology, IEA based on Nr3c1 (Rno)
- Nras: marker via orthology, IEA based on Nras (Rno)
- Nts: marker via orthology, IEA based on Nts (Rno)
- Orm1: marker via orthology, IEA based on Orm1 (Rno)
- Orm2: marker via orthology, IEA based on Orm1 (Rno)
- Orm3: marker via orthology, IEA based on Orm1 (Rno)
- P2ry12: implicated via orthology, IEA based on P2ry12 (Rno)
- Pam: implicated via orthology, IEA based on Pam (Rno)
- Parp1: implicated via orthology, IEA based on PARP1 (Hsa)
- Pdyn: marker via orthology, IEA based on Pdyn (Rno)
- Pomc: marker via orthology, IEA based on Pomc (Rno)
- Psmb9: implicated via orthology, IEA based on PSMB9 (Hsa)
- Ptch1: marker via orthology, IEA based on Ptch1 (Rno)
- Ptger2: marker via orthology, IEA based on Ptger2 (Rno)
- Ptger4: marker via orthology, IEA based on Ptger4 (Rno) | implicated via orthology, IEA based on Ptger4 (Rno)
- Ptges: marker via orthology, IEA based on Ptges (Rno)
- Ptges3: marker via orthology, IEA based on Ptges3 (Rno)
- Ptgir: marker via orthology, IEA based on Ptgir (Rno)
- Ptgs1: marker via orthology, IEA based on Ptgs1 (Rno)
- Ptgs2 (prostaglandin-endoperoxide synthase 2): implicated via orthology, IEA based on Ptgs2 (Rno)
- Ptpn22: marker via orthology, IEA based on Ptpn22 (Rno)
- S100a8: marker via orthology, IEA based on S100a8 (Rno)
- S100a9: marker via orthology, IEA based on S100a9 (Rno)
- Serpinc1: marker via orthology, IEA based on Serpinc1 (Rno)
- Shh: marker via orthology, IEA based on Shh (Rno)
- Smad3 (SMAD family member 3): marker via orthology, IEA based on Smad3 (Rno)
- Smo: marker via orthology, IEA based on Smo (Rno)
- Socs3: marker via orthology, IEA based on Socs3 (Rno)
- Spn: implicated via orthology, IEA based on Spn (Rno)
- Stat1: implicated via orthology, IEA based on Stat1 (Rno)
- Stat3: implicated via orthology, IEA based on Stat3 (Rno)
- Tgfb1: marker via orthology, IEA based on Tgfb1 (Rno)
- Tgfbr2: marker via orthology, IEA based on Tgfbr2 (Rno)
- Timp4: implicated via orthology, IEA based on Timp4 (Rno)
- Tjp1: marker via orthology, IEA based on Tjp1 (Rno)
- Tlr2 (toll-like receptor 2): marker via orthology, IEA based on Tlr2 (Rno)
- Tlr3: marker via orthology, IEA based on Tlr3 (Rno)
- Tlr4: marker via orthology, IEA based on Tlr4 (Rno) | implicated via orthology, IEA based on TLR4 (Hsa)
- Tnf: marker via orthology, IEA based on Tnf (Rno)
- Tnfrsf11b: marker via orthology, IEA based on Tnfrsf11b (Rno)
- Tnfrsf1a: marker via orthology, IEA based on Tnfrsf1a (Rno)
- Tnfrsf1b: implicated via orthology, IEA based on TNFRSF1B (Hsa), Tnfrsf1b (Rno) | marker via orthology, IEA based on Tnfrsf1b (Rno)
- Vim: implicated via orthology, IEA based on Vim (Rno)
- Vip: implicated via orthology, IEA based on Vip (Rno)
- Xdh: marker via orthology, IEA based on Xdh (Rno)
- Xylt1 (xylosyltransferase 1): marker via orthology, IEA based on Xylt1 (Rno)

Further genes annotated to more specific terms (293):
A1cf, Abcg3, Acta2, Adam12, Adamts14, Adamts4, Adamts5, Adrb3, Ager, Aire, Ang, Ang2, Ang3, Ang4, Ang5, Ang6, Ank, Ano6, Anxa5, Apoe, Ar, Aspn, Atf6, Atp7a, Azgp1,
Bad, Bag6, Bdnf, Becn1, Bglap, Bglap2, Bglap3, Bmp2, Bmp4, Bmp7, Bmpr1a, Bst2, Btnl2, C4a, C4b, Ca1, Ca2, Casp12, Casp3, Casp6, Casp7, Casp8, Casp9, Cast, Cav1,
Ccl12, Ccl21a, Ccl22, Ccl4, Ccr1, Ccr1l1, Ccr3, Ccr4, Ccr7, Cd209a, Cd209b, Cd209c, Cd209d, Cd209e, Cd244a, Cd36, Cd80, Cebpb, Chi3l1, Chrna7, Ciita, Cilp, Clec16a, Clec3b, Col10a1,
Col11a1, Col1a1, Col2a1, Col3a1, Col9a1, Copa, Ctnnb1, Cxcr3, Cyp19a1, Cyp1a1, Ddit3, Ddr2, Dgat2, Dkk1, Dll4, Dnase2a, Dnmt1, Dnmt3b, E2f1, Edn1, Eef1a1, Efemp1, Efemp2, Egr1, Eif2ak3,
Eln, Enpp1, Epas1, Epo, Erg, Ern1, Errfi1, Esco2, Esr1, F2, Fas, Fcgr2b, Fcgr3, Fgfr1, Flt1, Fn1, Foxo3, Frzb, Gapdh, Gapdhrt, Gapdhrt2, Gdf5, Gdnf, Gh, Ghr,
Grk5, Grk6, Gsn, Gsr, Gstm1, Gstm2, Gstm3, Gstm6, Gstt1, Hbp1, Hfe, Hgf, Hmgb2, Hmox1, Hnrnpa2b1, Hnrnph1, Hprt1, Hsp90aa1, Hspa1a, Hspa1b, Hspa4, Hspa5, Hspa9, Hspb1, Icam1,
Id3, Ifna13, Ifna15, Ifna16, Ifna6, Ifna9, Igf1r, Igf2, Ihh, Il3, Il33, Il4ra, Il5, Il6ra, Inhba, Ins1, Ins2, Irak1, Irf5, Itpa, Jag1, Kat2b, Kdm5a, Kif5a, Kl,
Kmt2c, Lacc1, Lbp, Lef1, Lep, Lepr, Lpar1, Lrp5, Lrpap1, Lrrk2, Lta, Malat1, Map1lc3a, Map1lc3b, Map3k14, Mapk3, Matn3, Mbd2, Mbd4, Mbl2, Mill1, Mill2, Mir146, Mir23b, Mir34a,
Mmp14, Mmp1b, Mmp2, Mmp8, mt-Nd1, Mthfr, Muc1, Muc16, Muc19, Muc5ac, Myl3, Napepld, Ncam1, Ncf2, Ncf4, Ncor2, Nefl, Nfatc1, Nfkbia, Nfkbil1, Ngf, Nod2, Notch4, Oas2, Oprm1,
Pdgfb, Pecam1, Penk, Pgf, Pik3r1, Pla2g7, Plaur, Pon1, Prps1, Prps1l3, Pstpip1, Reg1, Reg2, Rorc, Rps6, Satb1, Sele, Selp, Sema3c, Serpina1a, Serpina1b, Serpina1c, Serpina1d, Serpina1e, Sh2d2a,
Slc11a1, Slc17a3, Slc22a4, Slc26a2, Snai1, Socs1, Sod2, Spp1, St14, Stat4, Syvn1, Tab2, Tab3, Tap1, Tap2, Tent5a, Tgfa, Tgfbr1, Thbd, Thbs1, Tlr5, Tnfrsf10b, Tnfsf10, Tnfsf13b, Traf3ip2,
Trem1, Trpa1, Trpv1, Trpv4, Twist1, Txlna, Tyms, Tyrobp, Ulk1, Umod, Uox, Vcam1, Vdr, Vegfa, Zap70, Zeb1, Zeb2, Zfp36
